# Viral_Mas08_15genes

Organism: Homo sapiens
Source: GeneSigDB
Tissue: Viral
Study organism: Human
Platform: affy_U133A_2
Source paper: PMID 19098997, Table11

Table 1. Fifteen probe sets consistently identified among the random forest classifiers as being important both with respect to the mean decrease in accuracy and the mean decrease in the Gini index. *201362_at and 218059_at were the probe sets in the final multivariate logistic regression model.

Genes (15):
- CDKN1C (cyclin dependent kinase inhibitor 1C)
- RIPOR1 (RHO family interacting cell polarization regulator 1)
- CDC42EP4 (CDC42 effector protein 4)
- NCK2 (NCK adaptor protein 2)
- QTRT1 (queuine tRNA-ribosyltransferase catalytic subunit 1)
- SIPA1 (signal-induced proliferation-associated 1)
- ATP2A3 (ATPase sarcoplasmic/endoplasmic reticulum Ca2+ transporting 3)
- PLOD1 (procollagen-lysine,2-oxoglutarate 5-dioxygenase 1)
- RBFOX1 (RNA binding fox-1 homolog 1)
- EDF1 (endothelial differentiation related factor 1)
- ZNF706 (zinc finger protein 706)
- ANXA2P3 (annexin A2 pseudogene 3)
- IVNS1ABP (influenza virus NS1A binding protein)
- STAT6 (signal transducer and activator of transcription 6)
- DUSP6 (dual specificity phosphatase 6)
